# nucleotide-sugar transmembrane transporter activity

Organism: Gallus gallus
Source: Gene Ontology annotations
Aspect: molecular function
Evidence codes: IBA biological aspect of ancestor; IEA electronic annotation

Enables the transfer of a nucleotide-sugar from one side of a membrane to the other. A nucleotide-sugar is any nucleotide in which the distal phosphoric residue of a nucleoside 5'-diphosphate is in glycosidic linkage with a monosaccharide or monosaccharide derivative.

Genes annotated directly (2):
- A0A8V0XUZ9: enables, IEA
- SLC35E3 (solute carrier family 35 member E3): enables, IBA

Further genes annotated to more specific terms (11):
SLC35A5 SLC35A1 SLC35D1 TMEM241 SLC35B4 SLC35C1 SLC35B1 LOC121106450 SLC35A3 LOC107050985 SLC35D3

Identifier: GO:0005338
Parent terms: is a organophosphate ester transmembrane transporter activity; is a nucleobase-containing compound transmembrane transporter activity; is a carbohydrate derivative transmembrane transporter activity
Child terms with annotated genes: pyrimidine nucleotide-sugar transmembrane transporter activity (11); purine nucleotide-sugar transmembrane transporter activity (1)
